Organism: Mus musculus
Source: miEAA, KEGG mature

microRNAs (106):
- mmu-miR-1188-5p
- mmu-miR-125b-5p
- mmu-miR-30e-5p
- mmu-miR-425-5p
- mmu-miR-703
- mmu-miR-466p-3p
- mmu-miR-495-3p
- mmu-miR-466o-3p
- mmu-miR-5119
- mmu-miR-466m-3p
- mmu-miR-1934-5p
- mmu-miR-10b-5p
- mmu-miR-1933-3p
- mmu-miR-466d-5p
- mmu-miR-717
- mmu-miR-27a-3p
- mmu-miR-370-3p
- mmu-miR-466p-5p
- mmu-miR-3098-3p
- mmu-miR-540-3p
- mmu-miR-466l-5p
- mmu-miR-665-3p
- mmu-miR-466b-3p
- mmu-miR-340-5p
- mmu-miR-3103-3p
- mmu-miR-297c-5p
- mmu-miR-125a-5p
- mmu-miR-297b-3p
- mmu-miR-7a-5p
- mmu-miR-466k
- mmu-miR-3097-3p
- mmu-miR-804
- mmu-miR-467g
- mmu-miR-1195
- mmu-miR-7b-5p
- mmu-miR-28c
- mmu-miR-208a-5p
- mmu-miR-669m-3p
- mmu-miR-1187
- mmu-miR-3061-5p
- mmu-miR-3089-5p
- mmu-miR-670-5p
- mmu-miR-3071-5p
- mmu-miR-466g
- mmu-miR-330-5p
- mmu-miR-466n-3p
- mmu-miR-883b-5p
- mmu-miR-490-3p
- mmu-miR-875-3p
- mmu-miR-362-3p
- mmu-miR-139-5p
- mmu-miR-128-3p
- mmu-miR-3059-5p
- mmu-miR-541-5p
- mmu-miR-466d-3p
- mmu-miR-466e-3p
- mmu-miR-741-3p
- mmu-miR-3108-5p
- mmu-miR-881-3p
- mmu-miR-101b-3p
- mmu-miR-22-3p
- mmu-miR-706
- mmu-miR-1198-3p
- mmu-miR-10a-5p
- mmu-miR-188-5p
- mmu-miR-129-5p
- mmu-miR-466i-5p
- mmu-miR-28b
- mmu-miR-224-5p
- mmu-miR-466c-3p
- mmu-miR-3082-5p
- mmu-miR-5106
- mmu-miR-874-3p
- mmu-miR-297a-5p
- mmu-miR-511-3p
- mmu-miR-3102-5p
- mmu-miR-199a-3p
- mmu-miR-326-3p
- mmu-miR-3105-3p
- mmu-miR-101a-3p
- mmu-miR-1198-5p
- mmu-miR-329-3p
- mmu-miR-466e-5p
- mmu-miR-15a-5p
- mmu-miR-339-5p
- mmu-miR-351-5p
- mmu-miR-466a-3p
- mmu-miR-466a-5p
- mmu-miR-199b-3p
- mmu-miR-694
- mmu-miR-1b-5p
- mmu-miR-297b-5p
- mmu-miR-5135
- mmu-miR-126a-5p
- mmu-miR-27b-3p
- mmu-miR-1199-5p
- mmu-miR-1904
- mmu-miR-376c-3p
- mmu-miR-323-3p
- mmu-miR-669f-3p
- mmu-miR-697
- mmu-miR-350-3p
- mmu-miR-1927
- mmu-miR-759
- mmu-miR-1192
- mmu-miR-1951

microRNA set: Aminoacyl-tRNA biosynthesis
